# 3-hydroxyacyl-CoA dehydratase activity

Organism: Xenopus tropicalis
Source: Gene Ontology annotations
Aspect: molecular function
Evidence codes: IBA biological aspect of ancestor; IEA electronic annotation

Catalysis of the reaction: a 3-hydroxy-fatty acyl-CoA = a (2E)-enoyl-CoA + H2O.

Genes annotated directly (1):
- hsd17b4 (hydroxysteroid (17-beta) dehydrogenase 4): enables, IEA

Genes annotated directly: enables, IBA (4):
hacd1, hacd2, hacd3, hacd4

Identifier: GO:0018812
Parent terms: is a enoyl-CoA hydratase activity
Child terms with annotated genes: (2E)-enoyl-CoA hydratase activity (4)
